GO term: FAD binding
Species: Danio rerio
Database: Gene Ontology annotations
Description: Binding to the oxidized form, FAD, of flavin-adenine dinucleotide, the coenzyme or the prosthetic group of various flavoprotein oxidoreductase enzymes.
Identifier: GO:0071949
Synonyms: oxidized flavin adenine dinucleotide binding; oxidized flavine-adenine dinucleotide binding
Parent terms: is a flavin adenine dinucleotide binding
Aspect: molecular function
Evidence codes: IBA biological aspect of ancestor; IEA electronic annotation; ISS sequence or structural similarity

Genes annotated directly (3):
- mical3a (microtubule associated monooxygenase, calponin and LIM domain containing 3a): enables, IEA; ISS
- mical3b (microtubule associated monooxygenase, calponin and LIM domain containing 3b): enables, IEA; ISS
- mical1 (microtubule associated monooxygenase, calponin and LIM domain containing 1): enables, IEA; ISS

Genes annotated directly: enables, IBA (9):
aifm1, cry-dash, cry3a, cry3b, cyb5r2, mmachc, mthfr, prodh2, si:ch1073-390k14.1

Genes annotated directly: enables, IEA (12):
- acox3 (acyl-CoA oxidase 3, pristanoyl)
- acoxl (acyl-CoA oxidase like)
- ddo (D-aspartate oxidase)
- ldhd (lactate dehydrogenase D)
- kmo (kynurenine 3-monooxygenase)
- ero1b (endoplasmic reticulum oxidoreductase 1 beta)
- xdh (xanthine dehydrogenase)
- mical2b (microtubule associated monooxygenase, calponin and LIM domain containing 2b)
- mical2a (microtubule associated monooxygenase, calponin and LIM domain containing 2a)
- ero1a (endoplasmic reticulum oxidoreductase 1 alpha)
- d2hgdh (D-2-hydroxyglutarate dehydrogenase)
- coq6 (coenzyme Q6 monooxygenase)
